# Intrinsic Pathway Of Fibrin Clot Formation R-HSA-140837

Organism: Homo sapiens
Source: Enrichr library Reactome 2022
Set type: genes taking part in a curated pathway
Resource: https://reactome.org/download-data

Genes (21):
C1QBP, F12, F8, F9, FAM110A, GP1BA, GP5, GP9, KLKB1, KNG1, PRCP, PROC, PROS1, SERPINA5, SERPINC1, SERPIND1, SERPINE2, SERPING1, TTF2, VWF, ZNF160
